Organism: Homo sapiens
Source: ChEA3 tissue library, prostate
Content: genes co-expressed with the factor in samples of this tissue

Co-expressed genes (300):
HMCN1, PCDH10, ATRNL1, IRAG1, VSTM4, PLXDC2, FOXF1, DCHS1, ZEB1, GVINP1, PARVA, SORBS1, SPON1, SLC8A1, PPP1R12B, SCN7A, LDB3, COL14A1, PGR, DACT1, PBX1, MYOCD, DACH1, MYH11, ZCCHC24,
ACSS3, MYLK, SVIL, PDGFRA, FAT4, SPOCK3, CNTN1, NID2, NFASC, C7, GAB2, FAIM2, CSRP1, ITGA1, IL10RA, CD69, MS4A7, DIXDC1, B3GALT2, PIEZO2, FBN1, PTPRJ, NHSL2, HLF, PREX2,
ITIH5, CRISPLD2, ITGA8, CHRDL1, INSYN2A, PODN, WDFY4, PTGIS, ENTPD1, GPR161, PCDH18, AKT3, PAMR1, PDZRN4, ADCY5, TSPAN18, RERG, MAP6, PRKCB, NFIA, A2M, DDR2, PLPP3, CPED1, NELL1,
RGS5, LRRN4CL, PYGM, TAGLN, IL16, ATP1A2, ACCS, PDE5A, LRRK2, FRMD4A, TGFBR3, WNT2B, ZNF423, RASL12, SYNPO2, GFRA1, MRC1, LAMA2, CRY2, PGM5, CAMK4, MACF1, EGR2, TRDMT1, HEPH,
FCHSD2, MSRB3, EDNRA, ITPKB, TIMP3, STARD9, TNS1, PALLD, C1S, HIPK3, ODAD2, PRRX1, KCNAB1, JCAD, IGF1, RGS1, COL16A1, FBLN1, ALDH1A2, ACACB, SH3PXD2A, CPXM2, ARHGEF17, GPRIN3, HHIP,
PARM1, PRDM11, TCF4, CYBRD1, MEF2D, GPR183, TMTC1, LDLRAD4, RP11-494K3.2, SLCO2B1, ENPP7P12, TRAF5, RP11-420K10.1, TPM1, CACNA1C, MAN1C1, AOC3, SYNE1, CACNA1H, TRANK1, BOC, MEIS1, ACTA2, KATNBL1P2, PRELP,
RGL1, MASP1, MATN2, RNF180, ITGA7, ADAM33, DIO2, NKD1, NIBAN1, HIC1, PLEKHO2, JAM3, LRP1, YY1P1, NOTCH2, WFDC1, DCN, RNF112, CD84, TRPC4, RORA, PALD1, LAMA4, KANK2, LRCH2,
MS4A2, ANGPT1, DENND2B, ANKRD44, AC024067.1, ITGA9, ST8SIA1, KIAA1755, JAZF1, JPH4, RASGRP2, KLF12, BTBD18, ZEB2, ATG16L2, JAML, RP11-380G5.3, ADGRA2, TNS2, WSCD2, SF3A3P1, ARHGEF6, BTG2, CD5, COL4A4,
CH25H, EIF4A1P8, DNHD1, DIP2C, CABCOCO1, LRRC18, CD248, SNX29P2, ABCA8, RP11-677N16.1, SPARCL1, AP000857.2, CALM2P2, HECTD2, PSTPIP1, MRGPRF, BCO2, FAT3, OLFML1, LTBP4, EEF2K, ATP1B2, DDX3P1, CGNL1, ADAMTS8,
PHLDB1, CCDC7, CCN2, FAM13C, UBQLN3, TET1, TSHZ3, NEBL, SCN4B, OR51J1, AC018463.4, ASH1L, CACNB2, ITGA11, ARHGAP1, CD302, NRXN2, GRK5, FMNL3, PHF21A, GCSAML, RP11-301M17.2, CLIP3, JPH2, GPM6B,
MSS51, CNN1, PPP1R1AP1, AL590235.1, PTGER2, PDSS1P1, KCND3, NDUFA3P2, RUNX1T1, SULF1, RBFOX3, HIF1AN, CDS2, SPI1, MAP1A, OR51B8P, TPCN2, CMKLR1, FIBIN, LTBP3, MDM4, ADHFE1, VPS13D, LPP, SETBP1,
ELN, MTCO1P1, IGFBP5, ZNF33BP1, SPRY1, DAAM2, OR51B2, RHOJ, COL15A1, SMTN, SLF2, LRRC32, TIMP2, PHB1P19, MYOM1, SPEG, OR51N1P, ZBTB20, PPP1R16B, AHNAK, OR51F2, HIF3A, RP11-474D14.2, HNRNPRP1, RP11-317F20.2

Transcription factor: MKX (mohawk homeobox)
